Organism: Rattus norvegicus (genes given as human orthologs)
Source: Harmonizome dataset ChEA Transcription Factor Binding Site Profiles
Set type: transcription factor binding site profile
Association: gene-transcription factor binding site profile associations from low-throughput or high-throughput transcription factor functional studies
Measurement: association by data aggregation

Genes (159):
CDX2 DTX3L NMUR1 NAT8B KRT8 INSL3 CHRNA3 BPIFB6 ENOPH1 SBNO1 NELFB PDZK1IP1 PDE9A THAP1 RECQL4 LIX1L EEF2 CNGA3 KATNB1 UCMA RSPO3 TPRA1 FETUB CCDC17 UNC13A
RNF5 CIMIP2A KCNS1 OLFML2B BICRA DLL3 ARHGAP9 KRT14 BRD9 KCTD3 POLR2M GRIP2 CYP26A1 TMEM95 UFC1 PCDHA3 ONECUT1 GSTM3 MICB CBLN4 GGNBP1 S1PR4 CD163 RPL41 MPPED1
HIRIP3 TTYH1 TSPAN33 NDUFS4 KCNN3 PRIMA1 UAP1L1 CBLIF TRIP13 FAM3B PANX1 ALPI JPT2 CMTM1 ADGRA1 SLC35A2 NEURL1 CD7 UBR7 DPM3 TMEM119 ABCA2 SCN4A HMGA1 AVPR1B
PROCR SV2C CRIP1 ACTR1B RABL3 RAB34 CD74 ANP32A ADAM23 ALDH3A1 CDC20 GJB5 MAX HEMK1 INO80E GIPC2 SLC50A1 AGPAT1 MAP1S DAPK3 APOC1 PROCA1 NR4A3 CAPN7 BAK1
BMAL1 NECAB3 ARL9 DHODH NXT1 ID2 SLC30A2 RASAL3 NSG1 RAB3C ACTN4 BLVRB PCGF2 BOLA1 MPZL1 CYP11A1 F2RL2 LMNA TOMM20 TNF MTHFD1 USP21 KCNC3 KCNJ11 SPATA9
LAG3 HES2 TTC36 LY6G6E ITGA5 LRRC14 TMEM25 FAM110B LTA TBKBP1 HNRNPDL ADD1 EXOSC3 FDXR GJB4 RHOBTB2 PBK MAP2K7 FLRT2 GPR39 LY6G6D HAL SCN5A UQCRC2 ADAP2
KCNH6 ADCY3 RPS24 AMIGO1 FKBPL PGPEP1 SCX AXIN1 RNF111

Gene list: SRY-22984422-TESTIS-RAT
Study: PMID:22984422
